Curated Gene Ontology annotations of one organism
Evidence codes: ISS sequence or structural similarity

host cell nucleus (cellular component, GO:0042025)
- P49302 (Capsid protein VP1): located in, ISS

Organism: Mouse polyomavirus (strain p16 small-plaque)
